# diadenosine tetraphosphate biosynthetic process

Organism: Schizosaccharomyces pombe
Source: Gene Ontology annotations
Aspect: biological process
Evidence codes: ISS sequence or structural similarity

The chemical reactions and pathways resulting in the formation of diadenosine tetraphosphate, a derivative of the nucleoside adenosine with four phosphate groups attached.

Genes annotated directly (1):
- grs1 (glycine--tRNA (Gly) ligase Grs1): involved in, ISS

Identifier: GO:0015966
Synonyms: diadenosine tetraphosphate anabolism; diadenosine tetraphosphate biosynthesis; diadenosine tetraphosphate formation; diadenosine tetraphosphate synthesis
Parent terms: is a diadenosine polyphosphate biosynthetic process
